Organism: Homo sapiens
Source: Harmonizome dataset Pathway Commons Protein-Protein Interactions
Set type: interacting protein
Association: protein-protein associations from low-throughput or high-throughput protein-protein interaction data
Measurement: association by data aggregation

Genes (25):
HNF4A, SEC24A, NRF1, CARS1, DCTN1, WWP2, PXN, FAM114A1, SEC24C, SEC23B, PICALM, LMO4, H1-2, TMED2, GTF2E2, VPS29, UBC, RSU1, GCNT1, USP48, THUMPD3, CDK16, SEC23A, SHMT2, CDK18

Set: SEC24D
SEC24 family member D. The protein encoded by this gene is a member of the SEC24 subfamily of the SEC23/SEC24 family, which is involved in vesicle trafficking. The encoded protein has similarity to yeast Sec24p component of COPII. COPII is the coat protein complex responsible for vesicle budding from the ER. This gene product is implicated in the shaping of the vesicle, and also in cargo selection and concentration. [provided by RefSeq, Jul 2008] (NCBI Entrez Gene Database, 9871)
Link: http://www.ncbi.nlm.nih.gov/gene/9871
